Organism: Homo sapiens
Source: Harmonizome dataset GO Biological Process Annotations 2025
Set type: biological process
Association: gene-biological process associations from curated gene annotations
Measurement: association by literature curation

Genes (7):
NOTCH1, ZFPM1, DCHS1, GATA4, SMAD4, OLFM1, HEY1

Gene set: atrioventricular valve formation
The developmental process pertaining to the initial formation of the atrioventricular valve from unspecified parts. This process begins with the specific processes that contribute to the appearance of the discrete structure and ends when the structural rudiment is recognizable. (Gene Ontology, GO_0003190)
Link: http://amigo.geneontology.org/amigo/term/GO:0003190
